Organism: Homo sapiens
Source: Human Phenotype Ontology gene annotations

Genes with this phenotype in their diseases (2):
- BMP2 (bone morphogenetic protein 2): short stature, facial dysmorphism, and skeletal anomalies with or without cardiac anomalies 1 (OMIM:617877)
- TNNI3K (TNNI3 interacting kinase): cardiac conduction disease with or without dilated cardiomyopathy 1 (OMIM:616117)

Further genes annotated to more specific terms (3):
LMNA SLC19A2 SPRED1

Phenotype: Paroxysmal supraventricular tachycardia
An episodic form of supraventricular tachycardia with abrupt onset and termination.
Identifier: HP:0004763
Synonyms: Episodic supraventricular tachycardia; PSVT
Parent terms: is a Supraventricular tachycardia
Child terms with annotated genes: Paroxysmal atrial tachycardia (3)
